# Etoricoxib Action Pathway

Organism: Homo sapiens
Source: SMPDB, Enrichment Map gene sets

Genes (29):
- CYP2J2 (cytochrome P450 family 2 subfamily J member 2)
- GGT1 (gamma-glutamyltransferase 1)
- PTGES (prostaglandin E synthase)
- CYP2E1 (cytochrome P450 family 2 subfamily E member 1)
- CYP4F8 (cytochrome P450 family 4 subfamily F member 8)
- CYP4A11 (cytochrome P450 family 4 subfamily A member 11)
- ALOX15B (arachidonate 15-lipoxygenase type B)
- PTGDS (prostaglandin D2 synthase)
- PTGIS (prostaglandin I2 synthase)
- LTC4S (leukotriene C4 synthase)
- CYP2B6 (cytochrome P450 family 2 subfamily B member 6)
- PRXL2B (peroxiredoxin like 2B)
- CYP4F2 (cytochrome P450 family 4 subfamily F member 2)
- PTGS2 (prostaglandin-endoperoxide synthase 2)
- CYP2C8 (cytochrome P450 family 2 subfamily C member 8)
- GPX1 (glutathione peroxidase 1)
- TBXAS1 (thromboxane A synthase 1)
- PTGS1 (prostaglandin-endoperoxide synthase 1)
- LTA4H (leukotriene A4 hydrolase)
- CYP4F3 (cytochrome P450 family 4 subfamily F member 3)
- CBR1 (carbonyl reductase 1)
- ALOX12 (arachidonate 12-lipoxygenase, 12S type)
- ALOX15 (arachidonate 15-lipoxygenase)
- CYP2U1 (cytochrome P450 family 2 subfamily U member 1)
- PLA2G4B (phospholipase A2 group IVB)
- AKR1C3 (aldo-keto reductase family 1 member C3)
- ALOX12B (arachidonate 12-lipoxygenase, 12R type)
- ALOX5 (arachidonate 5-lipoxygenase)
- EPHX2 (epoxide hydrolase 2)

Identifier: SMP0000695
